Organism: Homo sapiens
Source: ChEA3 tissue library, ovary
Content: genes co-expressed with the factor in samples of this tissue

Co-expressed genes (300):
ATP5F1AP7, PHKA1P1, RP11-694O4.1, CARS1P2, RP11-687F6.4, IGLV8-61, CHRND, CHMP6, MTHFD2P3, KLB, GIMAP3P, AC007562.1, AC010904.1, RP11-558F24.2, EVC2, ALG1L6P, NANOGP1, PIAS4, CTC-479C5.12, OR7D2, CCDC163, LA16C-60G3.8, FAM90A22, CTD-2593A12.4, ZRSR2P1,
MTND1P29, SMIM8, TUBGCP6, CTD-2013N17.1, RP11-457K10.2, PTMAP6, AC006116.22, MTND5P28, RP11-351I21.7, IGHV1-17, RP11-795H16.2, RP3-437C15.1, RP11-420H19.2, ST13P20, SPI1, RPL22P11, OR5AP2, AC013442.1, SYT14P1, HMGB3P27, RP11-374I15.1, AC006427.2, NMNAT1P5, SDCBPP1, RP11-271C24.3,
ACMSD, RPL19P18, ATP5PDP2, RP11-216N14.7, RP11-177N22.2, ZFYVE9P1, FRG2, TRBV5-2, AMER3, PRNT, NFKBIB, SIGLEC27P, FDPSP2, RPL23AP62, POU5F1P5, FAM124B, RP11-404P21.8, RP11-402P6.5, RP11-857B24.3, RP11-359P18.6, RP11-76H14.2, CTC-209L16.1, SLC16A1P1, PDLIM1P1, HSPE1P10,
MTND5P31, MTND5P14, CUBNP2, CH17-60O17.4, KB-226F1.5, DNAJA1P5, ART1, FAM184A, AC005822.1, MAGEB4, ANKRD26P4, RP1-106C24.1, RP11-861L17.2, HSP90AB7P, KLHL38, IGKV1D-22, RP11-478B11.2, RDH8, MTND4P27, RP11-638I8.1, RP11-357G3.2, RP11-535M15.2, MTCO1P43, AP004289.2, RP11-185N2.1,
PPP1R3C, PSMC1P4, RNASE11, SCP2D1, RP11-2H8.4, RP11-333E13.2, NDUFB8P2, RP11-1149M3.2, GRAMD4P1, PTGDR2, RP11-324J13.3, RHOQP3, RP11-894J14.5, DPPA2P4, MTND6P22, RPS6P2, UBE2Q2P10, SLC24A2, RP11-831H9.11, CTD-2012B7.1, OTUD4P1, RP11-97C18.1, RP11-334E6.2, RP11-296O14.2, TRBVA,
RP11-44F14.1, TMEM25, OR7E46P, GOLGA2P3Y, OGG1, HMHB1, NPM1P6, BANF2, SNX25P1, AC016712.1, SLC16A14P1, HCG4P7, CTD-2012J19.1, SOCS2P2, SLC51A, TRIM64EP, ABRA, RNF5P1, NOM1, AC073264.10, OR5E1P, DNAJC17, HSPD1P9, SLC12A5, TYRO3P,
LTV1P1, NDUFB5P1, ATG13, FMO8P, AC106901.1, PRKCB, P2RY8, RP11-668G10.2, GFAP, RPL5P14, SETP9, ING5, BCAP31P1, RP11-266K4.1, AC012512.1, XRCC6P4, FBXO10, AC005251.3, PCGF7P, AGGF1P10, ZNF559-ZNF177, CTAGE9, CPQ, CTD-2085J24.5, RP11-1J11.1,
NUP85, NTRK3, GLUD1P4, PRKN, RP11-46A10.6, FAM86EP, RP11-134E15.1, IGKV1OR9-1, GTF2IP9, NTMT2, RP11-745H7.1, RP11-451O18.1, KLKP1, AC087762.1, RP11-478C6.5, SUOX, LIN7B, OR9G2P, SLC35F3, CICP8, RPL21P106, OR10H2, TRAV8-4, RP11-812E19.10, RP11-428P16.2,
CRMP1, CFL1P7, SLC20A1P3, B3GNT4, OR2Q1P, ADAM6, FAM90A16, NAT8, AHCYP3, FAM90A9, MTND1P20, PCDHGB6, RP4-640E24.1, EHD3, CTD-2015B23.2, AVPR1A, PCDHGA1, ARHGAP42P4, OR2A2, RPL23AP81, SMPD2, ELOA3BP, IGLC7, NLRP8, CCNL2P1,
RP11-624J6.2, DHX8, LILRA5, TBC1D8, RETREG3, RP11-83A24.1, TSPAN11, RP11-434D12.1, STMN4, AC016691.2, XIRP1, ALOX12, TMEM132D, CANT1, TARS3, CFAP184, RP11-182J1.14, GGTLC3, RP11-23J18.1, RP11-411B6.6, FRG2C, ZNF630, GUSBP5, RP5-1121H13.1, RP11-346M5.1,
ZAP70, DRC3, AFG1L, CTC-499B15.1, BAK1P2, RP11-196I18.3, RP11-382D8.5, KCNN4, PDLIM1P3, CTDP1, RP11-567M21.3, MYOZ3, ACTG1P16, PRAMEF19, TMEM213, PDLIM1P4, AC074019.2, FIZ1, RPS3AP54, SLFN12L, VDAC1P13, ANP32BP1, PRR19, CTA-313A17.3, MRPS16P1,
PABPC1P11, PSPC1P1, DDN, CCL19, ABCC8, PHEX, AC004945.1, HLA-T, AC006014.7, RP11-766H1.1, AC009541.1, RBM44, AP004289.1, SLC7A6OS, FAM53A, ABHD6, ZNF785, EDA, RP1L1, FAHD2P1, DCANP1, RP11-885L14.1, SLX9P3, PMS2P6, ANP32AP1

Transcription factor: NAIF1 (nuclear apoptosis inducing factor 1)
